GO term: NADP+ catabolic process
Species: Arabidopsis thaliana
Database: Gene Ontology annotations
Description: The chemical reactions and pathways resulting in the breakdown of nicotinamide adenine dinucleotide phosphate (NADP+), a coenzyme that interconverts with its reduced form, NADPH, in many redox and biosynthetic reactions.
Identifier: GO:0006742
Synonyms: NADP (oxidized) catabolic process; NADP (oxidized) catabolism; NADP (reduced) catabolic process; NADP (reduced) catabolism; NADP breakdown; NADP catabolic process
Parent terms: is a purine nucleotide catabolic process; is a NADP+ metabolic process; is a pyridine nucleotide catabolic process
Aspect: biological process
Evidence codes: IBA biological aspect of ancestor; IMP mutant phenotype

Genes annotated directly (2):
- AT1G47370 (Toll-Interleukin-Resistance (TIR) domain family protein): involved in, IMP PMID:35597242
- NUDX19 (nudix hydrolase homolog 19): involved in, IBA
